Organism: Homo sapiens
Source: miEAA, MNDR precursor

microRNAs (136):
hsa-mir-526a-2 hsa-mir-519a-2 hsa-mir-128-2 hsa-mir-378d-2 hsa-mir-3179-2 hsa-mir-1302-7 hsa-let-7f-1 hsa-let-7a-2 hsa-mir-1302-2 hsa-mir-19b-1 hsa-mir-329-2 hsa-mir-218-1 hsa-mir-521-1 hsa-mir-513a-2 hsa-mir-26a-1 hsa-mir-181b-1 hsa-mir-515-2 hsa-mir-3179-1 hsa-mir-124-3 hsa-mir-1233-1 hsa-mir-16-2 hsa-mir-1302-6 hsa-mir-101-1 hsa-mir-103b-1 hsa-mir-550a-3
hsa-mir-153-2 hsa-mir-3130-2 hsa-mir-486-1 hsa-let-7f-2 hsa-mir-135a-2 hsa-mir-515-1 hsa-mir-376a-1 hsa-mir-513a-1 hsa-mir-320b-2 hsa-mir-138-1 hsa-mir-135a-1 hsa-mir-548d-1 hsa-mir-516a-1 hsa-mir-29b-1 hsa-mir-24-1 hsa-mir-103a-2 hsa-mir-526a-1 hsa-mir-320d-1 hsa-mir-509-1 hsa-mir-320b-1 hsa-mir-125b-1 hsa-mir-26a-2 hsa-mir-30c-1 hsa-mir-194-2 hsa-mir-1285-2
hsa-mir-514a-1 hsa-mir-181a-1 hsa-mir-516b-2 hsa-mir-103a-1 hsa-mir-550b-2 hsa-mir-199a-1 hsa-mir-450a-2 hsa-mir-1302-1 hsa-let-7a-3 hsa-mir-376a-2 hsa-mir-105-1 hsa-mir-1-1 hsa-let-7a-1 hsa-mir-218-2 hsa-mir-133a-2 hsa-mir-512-1 hsa-mir-3130-1 hsa-mir-29b-2 hsa-mir-30c-2 hsa-mir-521-2 hsa-mir-1302-4 hsa-mir-153-1 hsa-mir-7-1 hsa-mir-941-4 hsa-mir-129-2
hsa-mir-548a-3 hsa-mir-181b-2 hsa-mir-92a-2 hsa-mir-194-1 hsa-mir-196a-2 hsa-mir-101-2 hsa-mir-214 hsa-mir-125b-2 hsa-mir-124-1 hsa-mir-509-2 hsa-mir-941-3 hsa-mir-518a-2 hsa-mir-1302-8 hsa-mir-320c-1 hsa-mir-138-2 hsa-mir-16-1 hsa-mir-92a-1 hsa-mir-320d-2 hsa-mir-21 hsa-mir-1302-3 hsa-mir-124-2 hsa-mir-103b-2 hsa-mir-196a-1 hsa-mir-512-2 hsa-mir-550a-2
hsa-mir-518a-1 hsa-mir-128-1 hsa-mir-548d-2 hsa-mir-24-2 hsa-mir-509-3 hsa-mir-129-1 hsa-mir-514a-3 hsa-mir-1-2 hsa-mir-450a-1 hsa-mir-199a-2 hsa-mir-1285-1 hsa-mir-105-2 hsa-mir-181a-2 hsa-mir-7-2 hsa-mir-7-3 hsa-mir-516b-1 hsa-mir-548a-1 hsa-mir-9-2 hsa-mir-320c-2 hsa-mir-519a-1 hsa-mir-9-1 hsa-mir-1233-2 hsa-mir-19b-2 hsa-mir-3179-3 hsa-mir-9-3
hsa-mir-133a-1 hsa-mir-550b-1 hsa-let-7b hsa-mir-514a-2 hsa-mir-378d-1 hsa-mir-941-1 hsa-mir-329-1 hsa-mir-1302-5 hsa-mir-550a-1 hsa-mir-548a-2 hsa-mir-516a-2

microRNA set: Sezary disease
